# 15950496-Table2b

Organism: Homo sapiens
Source: Enrichr library GeneSigDB
Set type: gene signatures transcribed from tables of published papers
Resource: https://pubmed.ncbi.nlm.nih.gov/22110038/

Genes (20):
- ACAN (aggrecan)
- ADAM17 (ADAM metallopeptidase domain 17)
- ADAMTS4 (ADAM metallopeptidase with thrombospondin type 1 motif 4)
- ATF4 (activating transcription factor 4)
- CHI3L2 (chitinase 3 like 2)
- COL2A1 (collagen type II alpha 1 chain)
- COL6A1 (collagen type VI alpha 1 chain)
- COMP (cartilage oligomeric matrix protein)
- FMOD (fibromodulin)
- FN1 (fibronectin 1)
- MMP1 (matrix metallopeptidase 1)
- MMP3 (matrix metallopeptidase 3)
- RPL13A (ribosomal protein L13a)
- RPS27A (ribosomal protein S27a)
- RPS9 (ribosomal protein S9)
- SERPINA1 (serpin family A member 1)
- SERPINE1 (serpin family E member 1)
- SPP1 (secreted phosphoprotein 1)
- TGFB1 (transforming growth factor beta 1)
- TIMP1 (TIMP metallopeptidase inhibitor 1)

Study: PMID:15950496
